Compound: 2-Chloro-4-nitrobenzamide
Species: Homo sapiens
Database: DSigDB
Evidence: text mining of abstracts

Genes named with it (10):
- BRD2 (bromodomain containing 2): PMID 23326801, 22267373, 24968520, 23001778, 24392395, 23080548
- CYP21A2 (cytochrome P450 family 21 subfamily A member 2): PMID 24252839, 23391953, 21673469, 22215337, 22672538
- CYP2C8 (cytochrome P450 family 2 subfamily C member 8): PMID 22108178, 23604525, 23604525, 23604525, 23604525
- EREG (epiregulin): PMID 22108178, 20379036, 24456700, 20615755, 20494331, 23623920
- ESR1 (estrogen receptor 1): PMID 22579489, 21160153, 23103222, 23219010, 23785035, 24345067
- INS (insulin): PMID 24319557, 24754183, 19956961, 23084977, 20824862, 20716558
- PRL (prolactin): PMID 23530575, 24392395, 24754183, 24688144, 21779629, 22951175
- SCN5A (sodium voltage-gated channel alpha subunit 5): PMID 22558814, 21071491, 23758121, 23602683, 24947066, 21989495
- SHBG (sex hormone binding globulin): PMID 23530575, 24319557, 20716558, 21594601, 24576485, 22044663
- SIL1 (SIL1 nucleotide exchange factor): PMID 22035015, 23530575, 20188494, 22458540, 19694928, 23775379
